# mitogen-activated protein kinase p38 binding

Organism: Rattus norvegicus
Source: Gene Ontology annotations
Aspect: molecular function
Evidence codes: IDA direct assay; IEA electronic annotation; IPI physical interaction; ISO sequence orthology

Binding to mitogen-activated protein kinase p38, an enzyme that catalyzes the transfer of phosphate from ATP to hydroxyl side chains on proteins in response to mitogen activation.

Genes annotated directly (4):
- Dusp10 (dual specificity phosphatase 10): enables, IEA; ISO
- Prkg1 (protein kinase cGMP-dependent 1): enables, IDA PMID:16943189
- Dusp16 (dual specificity phosphatase 16): enables, IEA; ISO
- Tab1 (TGF-beta activated kinase 1/MAP3K7 binding protein 1): enables, IPI with Mapk14 PMID:21607062

Genes annotated directly: enables, ISO (5):
Mapk14, Nfatc1, Spag9, Map2k4, Prmt1

Identifier: GO:0048273
Synonyms: MAPK p38 binding
Parent terms: is a mitogen-activated protein kinase binding
